NONHSAG016077
Homo sapiens, miEAA, NPInter mature

microRNAs (10):
- hsa-miR-10a-3p
- hsa-miR-3681-3p
- hsa-miR-10b-3p
- hsa-miR-379-3p
- hsa-miR-22-3p
- hsa-miR-3529-5p
- hsa-miR-216a-3p
- hsa-miR-221-3p
- hsa-miR-219a-5p
- hsa-miR-147b-3p
